Organism: Mus musculus
Source: miEAA, GO Annotations indirect mature

microRNAs (4):
- mmu-miR-181a-5p
- mmu-miR-26a-5p
- mmu-miR-7578
- mmu-miR-9-5p

microRNA set: regulation of transcription from RNA polymerase II promoter in response to hypoxia (GO:0061418)
